Organism: Rattus norvegicus
Source: Alliance of Genome Resources disease annotations
Evidence codes: IEA electronic annotation

Associated genes (2):
- Hmgn2 (high mobility group nucleosomal binding domain 2): implicated via orthology, IEA based on Hmgn2 (Mmu)
- Pitx2 (paired-like homeodomain 2): implicated via orthology, IEA based on PITX2 (Hsa), Pitx2 (Mmu)

Disease: Axenfeld-Rieger syndrome type 1
An Axenfeld-Rieger syndrome characterized by abnormal development of the anterior segment of the eye, and results in blindness from glaucoma in approximately 50% of affected individuals that has material basis in heterozygous mutation in the homeobox transcription factor gene PITX2 on chromosome 4q25.
Identifier: DOID:0110120
Synonyms: RGS; RIEG; RIEG1; Rieger syndrome type 1
Parent terms: is a umbilical hernia; is a myotonic dystrophy type 1; is a anodontia; is a Axenfeld-Rieger syndrome; is a anus disease; is a Facies; is a Corneal Opacity; is a Craniofacial Abnormalities
